GO term: tricarboxylic acid cycle
Species: Candida dubliniensis CD36
Database: Gene Ontology annotations
Description: A nearly universal metabolic pathway in which the acetyl group of acetyl coenzyme A is effectively oxidized to two CO2 and four pairs of electrons are transferred to coenzymes. The acetyl group combines with oxaloacetate to form citrate, which undergoes successive transformations to isocitrate, 2-oxoglutarate, succinyl-CoA, succinate, fumarate, malate, and oxaloacetate again, thus completing the cycle. In eukaryotes the tricarboxylic acid is confined to the mitochondria. See also glyoxylate cycle.
Identifier: GO:0006099
Synonyms: citric acid cycle; Krebs cycle; oxidative TCA cycle; TCA cycle
Parent terms: is a primary metabolic process; part of aerobic respiration
Aspect: biological process
Evidence codes: IEA electronic annotation

Genes annotated directly: acts upstream of or within, IEA (12):
- IDH1 (isocitrate dehydrogenase (NAD(+)))
- KGD2 (alpha-ketoglutarate dehydrogenase)
- IDH2 (isocitrate dehydrogenase (NAD(+)))
- SDH1 (succinate dehydrogenase flavoprotein subunit)
- SDH12 (Sdh12p)
- LSC2 (succinate--CoA ligase (GDP-forming) subunit beta)
- MDH1-3 (malate dehydrogenase)
- FUM12 (Fum12p)
- MDH1 (malate dehydrogenase)
- KGD1 (alpha-ketoglutarate dehydrogenase)
- CIT1 (citrate (Si)-synthase)
- CD36_16550 (succinate dehydrogenase cytochrome b subunit SDH3)
